# chondroitin sulfate proteoglycan biosynthetic process

Organism: Danio rerio
Source: FishEnrichr library Phenotype GeneRIF Predicted zscore
Set type: genes predicted for the term from their co-expression with genes already linked to it

Genes (105):
- wnt5b (wingless-type MMTV integration site family, member 5b)
- ntn2 (netrin 2)
- kcnh6a (potassium voltage-gated channel subfamily H member 6a)
- flii (FLII actin remodeling protein)
- and1 (actinodin1)
- jam3b (junctional adhesion molecule 3b)
- mcamb (melanoma cell adhesion molecule b)
- myh10 (myosin, heavy chain 10, non-muscle)
- itgb1a (integrin subunit beta 1a)
- lrrc39 (leucine rich repeat containing 39)
- dag1 (dystroglycan 1)
- amotl2a (angiomotin like 2a)
- ajuba (ajuba LIM protein)
- vclb (vinculin b)
- col1a1a (collagen, type I, alpha 1a)
- msrb3 (methionine sulfoxide reductase B3)
- gli2a (GLI family zinc finger 2a)
- trim63a (tripartite motif containing 63a)
- plod1a (procollagen-lysine, 2-oxoglutarate 5-dioxygenase 1a)
- creb3l2 (cAMP responsive element binding protein 3 like 2)
- mef2ca (myocyte enhancer factor 2ca)
- fn1a (fibronectin 1a)
- fgfr1a (fibroblast growth factor receptor 1a)
- fgf3 (fibroblast growth factor 3)
- lama5 (laminin subunit alpha 5)
- hspb11 (heat shock protein, alpha-crystallin-related, b11)
- msna (moesin a)
- lamb1a (laminin subunit beta 1a)
- hspb7 (heat shock protein family B (small) member 7)
- angptl2b (angiopoietin like 2b)
- col12a1b (collagen, type XII, alpha 1b)
- ctnna1 (catenin alpha 1)
- ltbp3 (latent transforming growth factor beta binding protein 3)
- mmp2 (matrix metallopeptidase 2)
- rock2a (rho-associated, coiled-coil containing protein kinase 2a)
- flncb (filamin C, gamma b (actin binding protein 280))
- tnnt2a (troponin T type 2a (cardiac))
- myo18ab (myosin XVIIIA b)
- frem2a (FRAS1 related extracellular matrix 2a)
- actc2 (actin, alpha, cardiac muscle 2)
- col4a6 (collagen, type IV, alpha 6)
- ptch2 (patched 2)
- itga5 (integrin subunit alpha 5)
- tgfb3 (transforming growth factor, beta 3)
- rnf207b (ring finger protein 207b)
- bmp10 (bone morphogenetic protein 10)
- nkx2-5 (NK2 homeobox 5)
- and2 (actinodin2)
- ephb4b (eph receptor B4b)
- cmlc1 (cardiac myosin light chain-1)
- mmp15b (matrix metallopeptidase 15b)
- col4a5 (collagen type IV alpha 5 chain)
- mdka (midkine a)
- smad1 (SMAD family member 1)
- dtnba (dystrobrevin, beta a)
- unc45b (unc-45 myosin chaperone B)
- fras1 (Fraser extracellular matrix complex subunit 1)
- rbm24a (RNA binding motif protein 24a)
- fbn3 (fibrillin 3)
- kif11 (kinesin family member 11)
- wls (Wnt ligand secretion mediator)
- top2a (DNA topoisomerase II alpha)
- myh9a (myosin, heavy chain 9a, non-muscle)
- pard6gb (par-6 family cell polarity regulator gamma b)
- efemp2a (EGF-like fibulin extracellular matrix protein 2a)
- mmp14a (matrix metallopeptidase 14a (membrane-inserted))
- mylk3 (myosin light chain kinase 3)
- pdgfra (platelet-derived growth factor receptor, alpha polypeptide)
- dusp6 (dual specificity phosphatase 6)
- smyd1b (SET and MYND domain containing 1b)
- tbx20 (T-box transcription factor 20)
- itga8 (integrin subunit alpha 8)
- fzd2 (frizzled class receptor 2)
- cdh2 (cadherin 2, type 1, N-cadherin (neuronal))
- mustn1b (musculoskeletal, embryonic nuclear protein 1b)
- trpv4 (transient receptor potential cation channel, subfamily V, member 4)
- cav1 (caveolin 1)
- cemip2 (cell migration inducing hyaluronidase 2)
- hapln1a (hyaluronan and proteoglycan link protein 1a)
- nppa (natriuretic peptide A)
- myo1cb (myosin Ic, paralog b)
- frem3 (Fras1 related extracellular matrix 3)
- lfng (LFNG O-fucosylpeptide 3-beta-N-acetylglucosaminyltransferase)
- hmcn2 (hemicentin 2)
- kank2 (KN motif and ankyrin repeat domains 2)
- ppp2r3a (protein phosphatase 2, regulatory subunit B'', alpha)
- prdm5 (PR domain containing 5)
- zeb1b (zinc finger E-box binding homeobox 1b)
- gli2b (GLI family zinc finger 2b)
- col18a1a (collagen type XVIII alpha 1 chain a)
- disp1 (dispatched RND transporter family member 1)
- tgfb2 (transforming growth factor, beta 2)
- gata5 (GATA binding protein 5)
- tbx5a (T-box transcription factor 5a)
- frem1b (Fras1 related extracellular matrix 1b)
- yap1 (Yes1 associated transcriptional regulator)
- cdon (cell adhesion associated, oncogene regulated)
- plxnb2a.1 (plexin b2a, tandem duplicate 1)
- gpib (glucose-6-phosphate isomerase b)
- adgra2 (adhesion G protein-coupled receptor A2)
- il6st (interleukin 6 cytokine family signal transduce)
- mmp15a (matrix metallopeptidase 15a)
- popdc2 (popeye domain cAMP effector 2)
- gas6 (growth arrest specific 6)
- akt2 (AKT serine/threonine kinase 2)
